Gene list: nucleosome organization (GO:0034728)
Species: Caenorhabditis elegans
Database: WormEnrichr library GO Biological Process 2018
Set type: genes annotated to a Gene Ontology biological process

Genes (28):
- chaf-1 (Chromatin assembly factor 1 subunit A dimerization domain-containing protein)
- chaf-2 (CAF1B/HIR1 beta-propeller domain-containing protein)
- cpar-1 (Histone H3-like centromeric protein cpar-1)
- emb-5 (Suppressor of Ty 6 homolog)
- F20D6.9 (Histone H2A/H2B/H3 domain-containing protein)
- F30F8.10 (N-alpha-acetyltransferase 60;histone acetyltransferase)
- hcp-3 (Histone H3-like centromeric protein hcp-3)
- his-11 (Histone H2B 1)
- his-2 (Histone H3)
- his-39 (Histone H2A/H2B/H3 domain-containing protein)
- his-4 (Histone H2B 2)
- his-40 (Histone H3)
- his-41 (putative histone H2B 3)
- his-48 (putative histone H2B 4)
- his-69 (Putative histone H3.3-like type 3)
- his-70 (Histone H3.3-like type 1)
- his-71 (Histone H3.3 type 1)
- his-72 (Histone H3.3 type 2)
- his-73 (Histone H2A/H2B/H3 domain-containing protein)
- his-74 (Histone H3.3-like type 2)
- pbrm-1 (Bromo domain-containing protein;HMG box domain-containing protein)
- pyp-1 (Inorganic pyrophosphatase 1)
- snfc-5 (SWI/SNF Subunit INI1 DNA binding domain-containing protein)
- spt-16 (FACT complex subunit spt-16)
- ssl-1 (Helicase ssl-1)
- vps-72 (Vacuolar protein sorting-associated protein 72 homolog)
- ZC155.2 (Histone H2A/H2B/H3 domain-containing protein)
- zhit-1 (HIT-type domain-containing protein)
